# epinephrine

Organism: Homo sapiens
Source: DSigDB
Evidence: text mining of abstracts

Genes named with it (193):
- PLXNA3: PMID 20825935, 23625953, 20060552, 21169331, 22686049, 21796410
- AGT: PMID 24466071, 20116413, 22926950, 22802110, 22428061, 23318501
- EPHB2: PMID 23283935, 22147414, 22043200, 21366703, 20237834, 20025629
- GCK (glucokinase): PMID 24648868, 22318189, 22826398, 22987972, 23023354, 21194845
- CYGB: PMID 23618816, 22654823, 24623797, 21401511, 24163019, 24404170
- PPARG: PMID 24400721, 23220379, 22139406, 19286402, 19286402, 21447721
- IL10: PMID 20665004, 23299767, 20599998, 23497734, 19923852, 21403796
- COMT: PMID 21695287, 20510373, 22371762, 23774690, 22483297, 23056605
- SHBG: PMID 21252702, 22864036, 23162895, 24522103, 20927049, 23894368
- ANG: PMID 23792185, 20348226, 22322977, 24005249, 22170097, 22923503
- KIT: PMID 20189725, 22146188, 23575089, 24840526, 21061093, 21061093
- ABCA1: PMID 21094679, 21970968, 24842300, 23499051, 21676529, 22199361
- TMEM127: PMID 23551308, 21613359, 22805139, 21896620, 24300347, 23652672
- CSF2: PMID 21382094, 21777827, 23510193, 21196402, 20652766, 20022023
- SLC25A20: PMID 22768423, 23789401, 22926950, 21469315, 21486773, 22792227
- MMP9: PMID 20061295, 20061295, 23290307, 20382857, 23806725, 21565206
- VWF: PMID 22185369, 22185369, 20739614, 20606161, 19664802, 21412708
- NGF: PMID 23695304, 20529591, 21708254, 23418092, 23137120, 21621608
- PALS2: PMID 23367499, 20055716, 21739173, 21094677, 23263975, 23585174
- P2RY2: PMID 24331208, 24860173, 23263239, 23499685, 22407614, 22408019
- WDTC1: PMID 19887853, 20218091, 25102733, 24460512, 23470650, 20380360
- CBL: PMID 21708837, 22154759, 20706641, 20706641, 24562305, 24562305
- CYP2B6: PMID 25048020, 21401511, 22262854, 21686136, 20707410, 23671259
- PHETA1: PMID 20362017, 24120942, 21371452, 22796670, 22474282, 22474282
- SDHAF2: PMID 24322175, 22805139, 21082267, 23010473, 22429592, 23666964
- CPB1: PMID 23150505, 23150505, 23441661, 23012392, 23012392, 21164264
- KNG1: PMID 20461661, 22306444, 22613856, 22301626, 21893060, 24658016
- THOC1 (THO complex subunit 1): PMID 21641009, 19514018, 21347846, 21146591, 21092849, 21619882
- ICAM1: PMID 20519073, 20566195, 22610957, 22155530, 22459244, 19857486
- AWAT2: PMID 21079815, 24861471, 19593151, 22694845, 22634751, 24778080
- IGF2: PMID 22218442, 21763626, 20371620, 21386792, 22952916, 20592985
- IL13: PMID 21154351, 23706715, 21208716, 21443635, 23352528, 24836393
- CYREN: PMID 22447988, 21701021, 20088645, 21232199, 24116052, 21343501
- RYR1: PMID 21954897, 23052203, 23648424, 19781797, 21315846, 20944434
- CYSLTR2: PMID 23062971, 23374190, 24315101, 20351116, 21547520, 20304818
- SULT2A1: PMID 21411558, 22715193, 21092849, 23867118, 23751811, 22296561
- CD4: PMID 22722062, 24667071, 22136031, 24381877, 23589231, 22536166
- POLD4 (DNA polymerase delta 4, accessory subunit): PMID 21127260, 24779394, 20025629, 22496244, 22681886, 21818153
- AAA1: PMID 21602994, 22584989, 22000320, 23800107, 23800107, 21744492
- ACP2: PMID 21299895, 23764059, 23227022, 22519418, 24056936, 25071591
- SCG2: PMID 23407484, 24511014, 20665481, 22708734, 23921203, 21453592
- IGFBP1: PMID 22653556, 23341492, 21752346, 22456022, 22216009, 23619434
- PRRT2 (proline rich transmembrane protein 2): PMID 24500688, 20493917, 22371141, 21391917, 21866314, 22542618
- PRDX2: PMID 22260993, 23269348, 20684771, 23273583, 20098730, 22915695
- LEP: PMID 21423562, 21447634, 23010500, 21713744, 19747957, 24246723
- PTH: PMID 21740454, 22589146, 21606192, 22733469, 21212167, 24042515
- PDSS1: PMID 24327630, 22020162, 22138150, 20118198, 24814991, 23376610
- TPSD1: PMID 20169972, 20236436, 22564693, 21125060, 21467923, 24887986
- HTT: PMID 22177971, 20471502, 22760557, 23079633, 24366265, 20857344
- ROCK1 (Rho associated coiled-coil containing protein kinase 1): PMID 22948674, 22883550, 23172031, 20160125, 21152935, 21301784
- SDHC: PMID 22566194, 21613359, 21896620, 24300347, 21455202, 21082267
- EREG: PMID 21905608, 20393694, 22099418, 23342917, 23342917, 20190409
- ESR2: PMID 23342917, 22061094, 20707715, 21051132, 21247745, 20639684
- MLANA: PMID 20660055, 23123129, 21466369, 23094172, 20951518, 24382573
- IFNAR1: PMID 23782999, 24808998, 22613228, 21850517, 18801773, 24246737
- EDNRB: PMID 24549269, 20437271, 21428728, 21232046, 23555567, 23678028
- AKR1B1: PMID 22369514, 21745536, 22472509, 24648868, 23769268, 19914267
- GGH: PMID 24844520, 20389025, 22456022, 21564452, 24632737, 20674857
- BFAR: PMID 22446874, 21780684, 24744472, 21660973, 23933834, 21856289
- SOD1: PMID 21767757, 20815790, 22771318, 23607704, 22322977, 23234144
- CYP11A1: PMID 24124589, 23042945, 20654689, 21411711, 21051590, 19665544
- DIANPH: PMID 23101263, 21284025, 24475405, 22250646, 23532714, 21864754
- ZNF234: PMID 22090159, 19931358, 23023726, 19835936, 21130091, 24618807
- F3: PMID 21242549, 22978109, 19019900, 20098971, 21788727, 21264805
- SLC6A3: PMID 21451045, 23290933, 22683256, 20473556, 23483921, 20304763
- AHI1: PMID 22452945, 21896620, 23652672, 23010473, 22429592, 23666964
- CRH: PMID 23386059, 21781958, 20437833, 21107577, 23009353, 21051591
- AVPR1A (arginine vasopressin receptor 1A): PMID 20828336, 23157099, 23359662, 22194651, 21411496, 24423307
- NR4A1: PMID 21704088, 21241363, 21872640, 23117029, 23917810, 20388476
- UTS2: PMID 23197158, 23197158, 21694541, 23526702, 21811463, 24357333
- PTK2B: PMID 22043200, 21743498, 22886838, 20153492, 21922189, 21922189
- BCL2: PMID 22393586, 22162752, 22999161, 24708790, 22683733, 24146413
- RHO: PMID 20656163, 23143947, 21139368, 24172572, 24658072, 23337471
- TNF: PMID 22461305, 20398027, 22732173, 19286402, 23886864, 20609862
- ATP1B1: PMID 22286602, 22984246, 23648156, 20420309, 21811922, 23553674
- TLR4: PMID 21242794, 24866911, 22081818, 21109260, 21300135, 19997045
- MRS2: PMID 20480726, 22460196, 24825086, 23182677, 21182094, 20453472
- TCP1: PMID 21831339, 20672905, 22889791, 24155566, 20033926, 23989445
- DECR1 (2,4-dienoyl-CoA reductase 1): PMID 22395411, 23610397, 22110764, 22058154, 23320850, 22442209
- ZRSR2: PMID 20668031, 22312132, 22312132, 23707488, 23850799, 20631004
- NR3C1: PMID 24465979, 21453756, 21971364, 24946471, 20438742, 20920967
- TYRP1 (tyrosinase related protein 1): PMID 20646349, 22549969, 22347439, 24477777, 20606359, 24018874
- ENO1: PMID 20622692, 22946300, 25061331, 23714380, 23391509, 20845104
- ACACA: PMID 24169560, 23570263, 21148475, 22084155, 20396886, 22124841
- MPO: PMID 20035343, 22314795, 21551319, 21034489, 21799673, 22741159
- TRAPPC9: PMID 24484439, 24484439, 23320967, 24566803, 24555564, 21112087
- ETFB: PMID 24696746, 23121031, 21046315, 21349385, 20861762, 22008415
- LRPAP1: PMID 20206229, 20460446, 23724142, 24855275, 21303945, 23307947
- TFF3: PMID 21164544, 24534230, 23992543, 20305318, 20079388, 21851323
- BDNF-AS: PMID 21792580, 22681167, 23017014, 21245980, 22584108, 22584108
- ACKR5: PMID 20015519, 22236481, 22110764, 22110764, 21606192, 21148721
- CYP2C8: PMID 20654689, 24723553, 24723553, 20388476, 22683847, 19665544
- LIPE: PMID 21291321, 24735971, 21111707, 19665544, 23566157, 23158738
- F9: PMID 20182366, 21745412, 24946554, 24460512, 24071465, 21512667
- MAOB: PMID 20236919, 21174953, 22426510, 22426510, 22426510, 24163249
- AGTR1: PMID 23721955, 23573410, 23389660, 23389660, 21358416, 24019625
- CNR1 (cannabinoid receptor 1): PMID 24138638, 24491954, 21920410, 21785110, 24126181, 24126181
- MAPK3: PMID 23496889, 20946103, 23172031, 23172031, 21127260, 22008333
- RNASEH2A: PMID 21216243, 20190409, 22199361, 20372824, 22510709, 24086151
- PR@: PMID 21029628, 24447485, 24361036, 23056893, 22266897, 22312132
- ACE: PMID 20116413, 23455217, 23257181, 24319502, 24887986, 23000029
- CD55: PMID 23723567, 23123129, 23872913, 24185118, 22953505, 23531850
- GCH1: PMID 21767616, 22411183, 20634527, 22623097, 23386059, 22473696
- PNPLA3: PMID 24195624, 20102772, 23017716, 20015519, 23943061, 21042106
- SMUG1: PMID 22087368, 21701032, 20515577, 21636231, 24049297, 23768741
- MYCN: PMID 22547019, 23018564, 22571338, 23528904, 22911660, 22439933
- VEGFA: PMID 25041622, 24817647, 24260316, 21398592, 20521778, 20047574
- ATP6V0A2: PMID 24555864, 23235276, 22343738, 24708790, 21820984, 22728486
- ACHE: PMID 23577552, 19940070, 20661756, 23123627, 22326442, 21669165
- SERPINB2: PMID 25077763, 25077763, 23800036, 23097598, 22153537, 19625761
- NPY: PMID 23311866, 23904607, 22538519, 20382851, 20508839, 21375544
- SSTR4: PMID 24138638, 23821959, 20412040, 24147068, 24348425, 21371452
- EGFR (epidermal growth factor receptor): PMID 20530445, 22902462, 22073612, 22282022, 22966991, 24607627
- VHL: PMID 24856572, 21820984, 22914444, 21613359, 22805139, 24355456
- GCG: PMID 22350211, 24798173, 24719616, 20672003, 23708945, 23531615
- GRK2: PMID 22336718, 22336718, 20351116, 21547520, 20304818, 24703913
- TSC1: PMID 23857093, 22571338, 19466588, 20234817, 24708098, 22452945
- CLLS2: PMID 20634527, 24766138, 22754515, 22934574, 20028809, 20503062
- TWIST1: PMID 24857582, 23158173, 23904959, 24009451, 22535594, 20103607
- HSD11B2 (hydroxysteroid 11-beta dehydrogenase 2): PMID 20388476, 24970732, 24586766, 19816851, 19816851, 22971074
- ADCY8: PMID 24464905, 20638449, 20837485, 20732959, 24348425, 23805714
- IL4: PMID 21240334, 20599998, 22999161, 22809390, 23573129, 22794696
- SLC7A1: PMID 21527245, 21514203, 20810565, 21979298, 23035889, 22771318
- NR5A1: PMID 20422709, 22483977, 23158211, 22024498, 23168267, 23168267
- HTR4: PMID 21718722, 24000815, 20597604, 20686198, 22591911, 22591911
- CYP21A2: PMID 23039910, 22965163, 21164262, 23039988, 22513882, 23177474
- HMOX1: PMID 23092315, 24361900, 24361900, 24163720, 23984087, 23984087
- TACR2: PMID 23224606, 21306450, 23486926, 19903827, 23707488, 24166410
- HSD3B1: PMID 20023637, 24576611, 22271526, 22271526, 20534731, 22966885
- MC2R: PMID 23041583, 22444976, 19931309, 20206229, 21177829, 21595752
- VIM: PMID 20708196, 24403879, 24815301, 20543556, 24696746, 21908373
- ESR1: PMID 24290296, 22020743, 23576686, 21303941, 22021168, 22203741
- SERPINA6: PMID 20421310, 21281437, 21971836, 21438769, 23279724, 21521274
- TSPAN1: PMID 24239562, 23450822, 23610136, 24136933, 23543506, 24795691
- PTGS1: PMID 22080487, 20352155, 22447972, 23591347, 22301626, 23106529
- ALB: PMID 21636563, 20592176, 22471400, 20074149, 22116463, 22052030
- IL6: PMID 21311864, 22988475, 23220379, 22281982, 20665004, 21088883
- AURKB: PMID 20691781, 23253664, 19920056, 20599327, 20845104, 21079237
- HK1: PMID 19957170, 20204721, 22263042, 21111026, 24413993, 20167264
- SIL1: PMID 21976742, 20840250, 20738289, 23585174, 24362410, 23612644
- GLUD1: PMID 22124609, 23624132, 21862453, 23555188, 22566194, 24322175
- VIP: PMID 23792401, 23261521, 23800036, 21628547, 20078861, 24997035
- DDR2: PMID 22271452, 24261208, 23744406, 20672905, 23627666, 23376610
- NELFCD: PMID 20156427, 24036270, 23676568, 24636497, 23510193, 23573129
- ADM: PMID 20924597, 22307666, 22287620, 21046451, 22042486, 22042486
- SGSM3: PMID 22216926, 23344679, 22713926, 21471995, 22475354, 22821620
- POR: PMID 22445865, 21550162, 22092625, 22209832, 21767757, 20172642
- CNC2: PMID 20924687, 20548949, 19915019, 19833579, 20351491, 21115159
- PGR: PMID 22028729, 24172649, 22759411, 20845104, 20190409, 20443717
- TP53: PMID 20535504, 21930187, 22218442, 24220673, 22708734, 22708734
- LDHA (lactate dehydrogenase A): PMID 20619477, 21311864, 22123286, 23771429, 24127879, 22843087
- MZB1: PMID 21291921, 21524255, 20171991, 23062748, 22610912, 19931358
- PDX1: PMID 20422709, 23136395, 20965759, 21040757, 21094677, 23632104
- ELL: PMID 22490696, 23076685, 21312015, 21304370, 24400812, 22914444
- MADD: PMID 22706789, 24396707, 20547474, 24089621, 20634527, 22326747
- NONO: PMID 23635422, 24550189, 21613371, 21791588, 20828336, 20176034
- CASP3: PMID 22683733, 23149620, 23648158, 23313614, 21676529, 23675610
- BRD2 (bromodomain containing 2): PMID 21896622, 20627903, 24646096, 22048970, 21673469, 20408329
- ISYNA1: PMID 22262048, 19940810, 20650768, 21704095, 23436331, 21745185
- IGF1 (insulin like growth factor 1): PMID 23724881, 22665330, 20019623, 24005315, 23469392, 24096964
- POMC: PMID 22679394, 24523250, 24605589, 21641009, 22056800, 24766138
- STAR: PMID 20440513, 22145415, 22083155, 24953586, 22028173, 20213553
- OPTN: PMID 22708525, 20340095, 23667894, 20519073, 20519073, 22715381
- PPT1: PMID 20571225, 20631433, 22240366, 23312009, 20724568, 22508053
- INS: PMID 22907052, 20218823, 21113641, 23155702, 23740556, 20965759
- CBX8: PMID 19888563, 24970732, 22972196, 22770480, 22381005, 25080184
- KCNJ14: PMID 23012392, 23229280, 23376008, 23946277, 23426162, 23913004
- PRL: PMID 24205876, 20389025, 23499420, 20627903, 23576686, 22410544
- MMP2: PMID 20142791, 21858843, 21366703, 23482328, 23482328, 23745588
- SYP: PMID 21938916, 20946316, 23007973, 20463235, 23714380, 20434498
- ROS1: PMID 21268341, 24783810, 22723632, 23438293, 22846496, 20836657
- MMEL1: PMID 20863624, 19019900, 23106529, 21058484, 21931750, 20736449
- CFB: PMID 24678064, 20851860, 22702144, 23961167, 24088527, 23152038
- PLAT: PMID 24988338, 21058484, 21058484, 23314877, 22047744, 22311232
- ABCD1: PMID 21700483, 21966424, 21966424, 23430850, 20810565, 24768737
- HBB: PMID 20443485, 22853845, 24847892, 20179495, 22002111, 24174755
- EDN1: PMID 21599100, 23161864, 21500250, 21541244, 22150337, 20559285
- ARSA (arylsulfatase A): PMID 23081692, 20485957, 19444123, 21860745, 20233750, 23158425
- COX8C (cytochrome c oxidase subunit 8C): PMID 20606161, 22447972, 21871856, 22436072, 24272593, 21423385
- RPL22: PMID 22491673, 21042531, 22509555, 21478754, 21500734, 23469777
- IL2: PMID 24082463, 22511446, 22999161, 22775448, 24605034, 21829080
- EGF: PMID 22665431, 22902462, 21673375, 19688276, 22936543, 20025629
- CYP17A1: PMID 21074531, 21074531, 22753092, 22064602, 23466679, 23752196
- ATP4A: PMID 20103961, 20864907, 22759855, 20703110, 23278466, 25093061
- CSF2RA: PMID 22719809, 24365975, 23833052, 22633725, 22072136, 20512503
- ATP8A2: PMID 24483608, 24783810, 24860173, 25020789, 25070962, 19767061
- NR3C2: PMID 24073475, 22863390, 21035755, 21179518, 23283935, 20820185
- SST: PMID 20210723, 22976314, 21720716, 25088113, 21970835, 20738780
- CALCA: PMID 23965396, 22108711, 21480950, 20170842, 22510966, 22090312
- ACE2: PMID 21208466, 23092879, 22518283, 22715807, 21470562, 21470562
- HSD11B1: PMID 22962254, 20503442, 21194845, 24615601, 20668363, 22670702
- EDNRA (endothelin receptor type A): PMID 20725134, 19879049, 23198990, 23643051, 21143196, 21356562
- IRF6: PMID 20682590, 22933070, 23295830, 20672144, 23483921, 20437271
